Organism: Homo sapiens
Source: Harmonizome dataset HMDB Metabolites of Enzymes
Set type: metabolite
Association: protein-metabolite associations by manual literature curation
Measurement: association by literature curation

Genes (77):
- PEBP1 (phosphatidylethanolamine binding protein 1)
- ABCB4 (ATP binding cassette subfamily B member 4)
- PCTP (phosphatidylcholine transfer protein)
- PLA2G12B (phospholipase A2 group XIIB)
- PLA2G4B (phospholipase A2 group IVB)
- ATP8B3 (ATPase phospholipid transporting 8B3)
- PTDSS1 (phosphatidylserine synthase 1)
- SCGB1A1 (secretoglobin family 1A member 1)
- PLD3 (phospholipase D family member 3)
- PLTP (phospholipid transfer protein)
- PLA2G2E (phospholipase A2 group IIE)
- PEBP4 (phosphatidylethanolamine binding protein 4)
- PITPNM1 (phosphatidylinositol transfer protein membrane associated 1)
- APOA5 (apolipoprotein A5)
- CHPT1 (choline phosphotransferase 1)
- LPCAT1 (lysophosphatidylcholine acyltransferase 1)
- MOGAT2 (monoacylglycerol O-acyltransferase 2)
- CLC (Charcot-Leyden crystal galectin)
- ATP10A (ATPase phospholipid transporting 10A (putative))
- LYPLA2 (lysophospholipase 2)
- PITPNM3 (PITPNM family member 3)
- PLA2G2D (phospholipase A2 group IID)
- PCYT1A (phosphate cytidylyltransferase 1A, choline)
- LPCAT3 (lysophosphatidylcholine acyltransferase 3)
- PLA2G4A (phospholipase A2 group IVA)
- PLSCR1 (phospholipid scramblase 1)
- ATP8B2 (ATPase phospholipid transporting 8B2)
- ATP8B1 (ATPase phospholipid transporting 8B1)
- ATP10B (ATPase phospholipid transporting 10B (putative))
- ATP9A (ATPase phospholipid transporting 9A)
- ATP8A2 (ATPase phospholipid transporting 8A2)
- PITPNB (phosphatidylinositol transfer protein beta)
- PLD2 (phospholipase D2)
- BDH1 (3-hydroxybutyrate dehydrogenase 1)
- PLD6 (phospholipase D family member 6)
- PCYT1B (phosphate cytidylyltransferase 1B, choline)
- PLSCR4 (phospholipid scramblase 4)
- CEPT1 (choline/ethanolamine phosphotransferase 1)
- PEMT (phosphatidylethanolamine N-methyltransferase)
- LCAT (lecithin-cholesterol acyltransferase)
- PLCD3 (phospholipase C delta 3)
- ATP11A (ATPase phospholipid transporting 11A)
- PLA2G2C (phospholipase A2 group IIC)
- PLA2G4E (phospholipase A2 group IVE)
- ARFGAP1 (ARF GTPase activating protein 1)
- PLA2G10 (phospholipase A2 group X)
- PLA2G4D (phospholipase A2 group IVD)
- LPCAT2 (lysophosphatidylcholine acyltransferase 2)
- CHKA (choline kinase alpha)
- PLA2G15 (phospholipase A2 group XV)
- PITPNA (phosphatidylinositol transfer protein alpha)
- PLSCR3 (phospholipid scramblase 3)
- PLB1 (phospholipase B1)
- PNPLA6 (patatin like domain 6, lysophospholipase)
- PLA2G12A (phospholipase A2 group XIIA)
- PLA2G4C (phospholipase A2 group IVC)
- LYPLA1 (lysophospholipase 1)
- PITPNM2 (phosphatidylinositol transfer protein membrane associated 2)
- LRAT (lecithin retinol acyltransferase)
- PLD4 (phospholipase D family member 4)
- SGMS2 (sphingomyelin synthase 2)
- ATP8B4 (ATPase phospholipid transporting 8B4 (putative))
- PLA2G1B (phospholipase A2 group IB)
- ATP11B (ATPase phospholipid transporting 11B (putative))
- PLA2G3 (phospholipase A2 group III)
- PLSCR5 (phospholipid scramblase family member 5)
- PLA2G6 (phospholipase A2 group VI)
- ATP8A1 (ATPase phospholipid transporting 8A1)
- ATP11C (ATPase phospholipid transporting 11C (ATP11C blood group))
- ATP10D (ATPase phospholipid transporting 10D (putative))
- PLA2G2F (phospholipase A2 group IIF)
- PLA2G5 (phospholipase A2 group V)
- PLD1 (phospholipase D1)
- PLA2G2A (phospholipase A2 group IIA)
- SGMS1 (sphingomyelin synthase 1)
- PLSCR2 (phospholipid scramblase 2)
- PLA2G4F (phospholipase A2 group IVF)

Gene set: PC(14:1(9Z)/18:4(6Z,9Z,12Z,15Z))
Link: http://www.hmdb.ca/metabolites/HMDB07910
